Organism: Canis lupus familiaris
Source: Gene Ontology annotations
Aspect: biological process
Evidence codes: IBA biological aspect of ancestor; IEA electronic annotation

Genes annotated directly (4):
- A0A8I3PE00: involved in, IBA; IEA
- ATAD2 (ATPase family AAA domain containing 2): involved in, IBA; IEA
- ATAD2B (ATPase family AAA domain containing 2B): involved in, IBA; IEA
- MEN1 (menin 1): involved in, IEA; IBA

Genes annotated directly: involved in, IEA (26):
- A0A8I3PNX4
- A0A8I3PPJ5
- A0A8I3QAI9
- ARID5B (AT-rich interaction domain 5B)
- ATF2 (activating transcription factor 2)
- CTCFL (CCCTC-binding factor like)
- DPY30 (dpy-30 histone methyltransferase complex regulatory subunit)
- EP300 (E1A binding protein p300)
- KAT7 (lysine acetyltransferase 7)
- KAT8 (lysine acetyltransferase 8)
- KDM5A (lysine demethylase 5A)
- KMT2A (lysine methyltransferase 2A)
- MACROH2A1 (macroH2A.1 histone)
- MYOCD (myocardin)
- PADI2 (peptidyl arginine deiminase 2)
- PHF2 (PHD finger protein 2)
- RBBP5 (RB binding protein 5, histone lysine methyltransferase complex subunit)
- RBM14 (RNA binding motif protein 14)
- SMARCB1 (SWI/SNF related, matrix associated, actin dependent regulator of chromatin, subfamily b, member 1)
- SMARCD1 (SWI/SNF related, matrix associated, actin dependent regulator of chromatin, subfamily d, member 1)
- SPHK2 (sphingosine kinase 2)
- SPI1 (Spi-1 proto-oncogene)
- TRMT112 (tRNA methyltransferase activator subunit 11-2)
- VPS72 (vacuolar protein sorting 72 homolog)
- WBP2 (WW domain binding protein 2)
- ZNHIT1 (zinc finger HIT-type containing 1)

Further genes annotated to more specific terms (6):
TET2, OGG1, AICDA, EGR1, APOBEC2, TET1

GO term: transcription initiation-coupled chromatin remodeling
An epigenetic mechanism of regulation of gene expression that involves chromatin remodeling to capacitate gene expression by either modifying the chromatin fiber, the nucleosomal histones, or the DNA.
Identifier: GO:0045815
Synonyms: chromatin-mediated maintenance of transcription; epigenetic maintenance of chromatin in transcription-competent conformation; maintenance of chromatin in transcription-competent conformation; transciptional initiation-coupled chromatin remodeling; transcription initiation coupled chromatin remodeling; transcription initiation coupled chromatin remodelling
Parent terms: is a positive regulation of gene expression, epigenetic; part of transcription initiation at RNA polymerase II promoter
Child terms with annotated genes: positive regulation of gene expression via chromosomal CpG island demethylation (6)
